response to endoplasmic reticulum stress (GO:0034976)
Saccharomyces cerevisiae, YeastEnrichr library GO Biological Process 2018

Set type: genes annotated to a Gene Ontology biological process

Genes (13):
- HAC1 (transcription factor HAC1)
- ARL1 (Arf family GTPase ARL1)
- SYT1 (Arf family guanine nucleotide exchange factor SYT1)
- PDI1 (protein disulfide isomerase PDI1)
- SLT2 (mitogen-activated serine/threonine-protein kinase SLT2)
- LNP1 (Lnp1p)
- IRE1 (bifunctional endoribonuclease/protein kinase IRE1)
- YOP1 (Yop1p)
- ARL3 (Arf family GTPase ARL3)
- EUG1 (protein disulfide isomerase EUG1)
- RTN1 (Rtn1p)
- IMH1 (Imh1p)
- RTN2 (Rtn2p)
